Organism: Saccharomyces cerevisiae S288C
Source: Gene Ontology annotations
Aspect: biological process
Evidence codes: IGI genetic interaction; IMP mutant phenotype

Genes annotated directly (3):
- APC2 (anaphase promoting complex subunit 2): involved in, IMP PMID:19109423
- CDH1 (Cdh1p): involved in, IGI with IQG1 PMID:19109423; IGI with MLC2 PMID:19109423; IMP PMID:19109423
- AIM44 (Aim44p): involved in, IMP PMID:24451263

GO term: positive regulation of mitotic actomyosin contractile ring contraction
Any process that activates or increases the frequency, rate or extent of mitotic actomyosin contractile ring contraction.
Identifier: GO:1903473
Synonyms: positive regulation of contractile ring contraction involved in cell cycle cytokinesis involved in mitotic cell cycle; positive regulation of cytokinesis, actomyosin ring contraction involved in mitotic cell cycle; positive regulation of mitotic actomyosin contractile ring constriction; up regulation of contractile ring contraction involved in cell cycle cytokinesis involved in mitotic cell cycle; up regulation of cytokinesis, actomyosin ring contraction involved in mitotic cell cycle; up regulation of mitotic actomyosin contractile ring contraction
Parent terms: is a positive regulation of cytoskeleton organization; is a positive regulation of mitotic cytokinetic process; is a regulation of mitotic actomyosin contractile ring contraction
Regulates: positively regulates mitotic actomyosin contractile ring contraction
